Organism: Homo sapiens
Source: Human Protein Atlas

Genes (21):
- LDHA (lactate dehydrogenase A)
- PGM1 (phosphoglucomutase 1)
- GYG1 (glycogenin 1)
- PFKM (phosphofructokinase, muscle)
- EPM2A (EPM2A glucan phosphatase, laforin)
- PHKG2 (phosphorylase kinase catalytic subunit gamma 2)
- PYGM (glycogen phosphorylase, muscle associated)
- LAMP2 (lysosome associated membrane protein 2)
- PHKB (phosphorylase kinase regulatory subunit beta)
- GYS2 (glycogen synthase 2)
- PGAM2 (phosphoglycerate mutase 2)
- ALDOA (aldolase, fructose-bisphosphate A)
- PYGL (glycogen phosphorylase L)
- PRKAG2 (protein kinase AMP-activated non-catalytic subunit gamma 2)
- GAA (alpha glucosidase)
- PHKA2 (phosphorylase kinase regulatory subunit alpha 2)
- G6PC1 (glucose-6-phosphatase catalytic subunit 1)
- GBE1 (1,4-alpha-glucan branching enzyme 1)
- AGL (amylo-alpha-1,6-glucosidase and 4-alpha-glucanotransferase)
- PHKA1 (phosphorylase kinase regulatory subunit alpha 1)
- ENO3 (enolase 3)

Gene class: Glycogen storage disease
